Organism: Mus musculus
Source: miEAA, GO Annotations indirect mature

microRNAs (1):
- mmu-miR-122-5p

microRNA set: negative regulation of gap junction assembly (GO:1903597)
